# ISWI-type complex

Organism: Canis lupus familiaris
Source: Gene Ontology annotations
Aspect: cellular component
Evidence codes: IEA electronic annotation

Any nuclear protein complex that contains an ATPase subunit of the imitation switch (ISWI) family. ISWI ATPases are involved in assembling chromatin and in sliding and spacing nucleosomes to regulate transcription of nuclear RNA polymerases I, II, and III and also DNA replication, recombination and repair.

Genes annotated directly (3):
- SMARCA5 (SWI/SNF related, matrix associated, actin dependent regulator of chromatin, subfamily a, member 5): part of, IEA
- SMARCA1 (SWI/SNF related, matrix associated, actin dependent regulator of chromatin, subfamily a, member 1): part of, IEA
- CECR2 (CECR2 histone acetyl-lysine reader): part of, IEA

Further genes annotated to more specific terms (8):
- LUZP1 (leucine zipper protein 1)
- POLE3 (DNA polymerase epsilon 3, accessory subunit)
- BACC1 (BPTF associated chromatin complex component 1)
- BAZ1B (bromodomain adjacent to zinc finger domain 1B)
- RBBP4 (RB binding protein 4, chromatin remodeling factor)
- BAZ1A (bromodomain adjacent to zinc finger domain 1A)
- CHRAC1 (chromatin accessibility complex subunit 1)
- BPTF (bromodomain PHD finger transcription factor)

Identifier: GO:0031010
Parent terms: is a SWI/SNF superfamily-type complex
Child terms with annotated genes: CHRAC (3); NURF complex (3); WICH complex (1); CERF complex (3)
